LMBR1L (Homo sapiens): relations recorded in curated interaction databases

LMBR1L interacts with AAAS (BioGRID) [PMID 31073040]; AAR2 (BioGRID) [PMID 31073040]; AARS1 (BioGRID) [PMID 31073040]; AARS2 (BioGRID) [PMID 31073040]; ABCB10 (BioGRID) [PMID 31073040]; ABCC1 (BioGRID) [PMID 31073040]; ABCD1 (BioGRID) [PMID 31073040]; ABCD3 (BioGRID) [PMID 31073040]; ABCF2 (BioGRID) [PMID 31073040]; ABHD12 (BioGRID) [PMID 31073040]; ACAD9 (BioGRID) [PMID 31073040]; ACBD3 (BioGRID) [PMID 31073040]; ACLY (BioGRID) [PMID 31073040]; ACSL3 (BioGRID) [PMID 31073040]; ADAM10 (BioGRID) [PMID 31073040]; ADAM15 (BioGRID) [PMID 31073040]; ADAM9 (BioGRID) [PMID 31073040]; ADAMTS1 (BioGRID) [PMID 31073040]; ADGRL2 (BioGRID) [PMID 31073040]; ADRM1 (BioGRID) [PMID 31073040]; AFG2B (BioGRID) [PMID 31073040]; AHCTF1 (BioGRID) [PMID 31073040]; AIMP1 (BioGRID) [PMID 31073040]; AKAP8 (BioGRID) [PMID 31073040]; ALDH3A2 (BioGRID) [PMID 31073040].
LMBR1L interacts with ALG1 (BioGRID) [PMID 31073040]; ALG5 (BioGRID) [PMID 31073040]; AMFR (BioGRID) [PMID 31073040]; AMPD2 (BioGRID) [PMID 31073040]; ANAPC2 (BioGRID) [PMID 31073040]; ANAPC5 (BioGRID) [PMID 31073040]; ANKLE2 (BioGRID) [PMID 31073040]; ANKRD13A (BioGRID) [PMID 31073040]; ANKRD17 (BioGRID) [PMID 31073040]; AP1B1 (BioGRID) [PMID 31073040]; AP1G1 (BioGRID) [PMID 31073040]; AP2A1 (BioGRID) [PMID 31073040]; AP3B1 (BioGRID) [PMID 31073040]; AP3M1 (BioGRID) [PMID 31073040]; APH1A (BioGRID) [PMID 31073040]; APLP2 (BioGRID) [PMID 31073040]; APP (BioGRID) [PMID 31073040]; ARCN1 (BioGRID) [PMID 31073040]; ARF4 (BioGRID) [PMID 31073040]; ARFGEF1 (BioGRID) [PMID 31073040]; ARFGEF3 (BioGRID) [PMID 31073040]; ARHGEF1 (BioGRID) [PMID 31073040]; ARHGEF2 (BioGRID) [PMID 31073040]; ARHGEF40 (BioGRID) [PMID 31073040]; ARL6IP6 (BioGRID) [PMID 31073040].
LMBR1L interacts with ASCC3 (BioGRID) [PMID 31073040]; ASNS (BioGRID) [PMID 31073040]; ASPH (BioGRID) [PMID 31073040]; ATAD1 (BioGRID) [PMID 31073040]; ATAD3A (BioGRID) [PMID 31073040]; ATAD3B (BioGRID) [PMID 31073040]; ATF6 (BioGRID) [PMID 31073040]; ATIC (BioGRID) [PMID 31073040]; ATP13A1 (BioGRID) [PMID 31073040]; ATP1A1 (BioGRID) [PMID 31073040]; ATP1A3 (BioGRID) [PMID 31073040]; ATP1B3 (BioGRID) [PMID 31073040]; ATP2A2 (BioGRID) [PMID 31073040]; ATP2B4 (BioGRID) [PMID 31073040]; ATP2C1 (BioGRID) [PMID 31073040]; ATP5MF (BioGRID) [PMID 31073040]; ATP5MK (BioGRID) [PMID 31073040]; ATP5PB (BioGRID) [PMID 31073040]; ATP5PO (BioGRID) [PMID 31073040]; ATP6AP2 (BioGRID) [PMID 31073040]; ATP6V0A1 (BioGRID) [PMID 31073040]; ATP6V1A (BioGRID) [PMID 31073040]; ATP6V1H (BioGRID) [PMID 31073040]; ATP9A (BioGRID) [PMID 31073040]; ATXN10 (BioGRID) [PMID 31073040].
LMBR1L interacts with AUP1 (BioGRID) [PMID 31073040]; AURKB (BioGRID) [PMID 31073040]; B3GAT3 (BioGRID) [PMID 31073040]; B3GNT2 (BioGRID) [PMID 31073040]; BAG2 (BioGRID) [PMID 31073040]; BAG3 (BioGRID) [PMID 31073040]; BAG4 (BioGRID) [PMID 31073040]; BAG6 (BioGRID) [PMID 31073040]; BAIAP2L1 (BioGRID) [PMID 31073040]; BAX (BioGRID) [PMID 31073040]; BCAP31 (BioGRID) [PMID 31073040]; BNIP1 (BioGRID) [PMID 31073040]; BRAT1 (BioGRID) [PMID 31073040]; BRI3BP (BioGRID) [PMID 31073040]; BSG (BioGRID) [PMID 31073040]; BTAF1 (BioGRID) [PMID 31073040]; BTBD1 (BioGRID) [PMID 31073040]; BYSL (BioGRID) [PMID 31073040]; BZW1 (BioGRID) [PMID 31073040]; BZW2 (BioGRID) [PMID 31073040]; C1orf43 (BioGRID) [PMID 31073040]; C8orf33 (BioGRID) [PMID 31073040]; CACHD1 (BioGRID) [PMID 31073040]; CAMK2D (BioGRID) [PMID 31073040]; CAND1 (BioGRID) [PMID 31073040].
LMBR1L interacts with CAND2 (BioGRID) [PMID 31073040]; CANX (BioGRID) [PMID 31073040]; CAPN15 (BioGRID) [PMID 31073040]; CAPN2 (BioGRID) [PMID 31073040]; CCDC167 (BioGRID) [PMID 31073040]; CCDC47 (BioGRID) [PMID 31073040]; CCN1 (BioGRID) [PMID 31073040]; CCNB1 (BioGRID) [PMID 31073040]; CCNB2 (BioGRID) [PMID 31073040]; CD46 (BioGRID) [PMID 31073040]; CDC23 (BioGRID) [PMID 31073040]; CDIPT (BioGRID) [PMID 31073040]; CDK2 (BioGRID) [PMID 31073040]; CDK4 (BioGRID) [PMID 31073040]; CDKAL1 (BioGRID) [PMID 31073040]; CDKN2A (BioGRID) [PMID 31073040]; CEBPZ (BioGRID) [PMID 31073040]; CEP78 (BioGRID) [PMID 31073040]; CEP97 (BioGRID) [PMID 31073040]; CERS1 (BioGRID) [PMID 31073040]; CERS5 (BioGRID) [PMID 31073040]; CERS6 (BioGRID) [PMID 31073040]; CFTR (IntAct) [PMID 35156780]; CHCHD3 (BioGRID) [PMID 31073040]; CHPF (BioGRID) [PMID 31073040].
LMBR1L interacts with CHPF2 (BioGRID) [PMID 31073040]; CHRNA4 (BioGRID) [PMID 33961781]; CHST14 (BioGRID) [PMID 31073040]; CHSY1 (BioGRID) [PMID 31073040]; CIP2A (BioGRID) [PMID 31073040]; CISD2 (BioGRID) [PMID 31073040]; CKAP4 (BioGRID) [PMID 31073040]; CLCC1 (BioGRID) [PMID 31073040]; CLGN (BioGRID) [PMID 31073040]; CLINT1 (BioGRID) [PMID 31073040]; CLPTM1 (BioGRID) [PMID 31073040]; CLSTN1 (BioGRID) [PMID 31073040]; CLSTN3 (BioGRID) [PMID 31073040]; CLTC (BioGRID) [PMID 31073040]; CMSS1 (BioGRID) [PMID 31073040]; CMTM4 (BioGRID) [PMID 31073040]; CNNM3 (BioGRID) [PMID 31073040]; CNNM4 (BioGRID) [PMID 31073040]; COA3 (BioGRID) [PMID 31073040]; COG1 (BioGRID) [PMID 31073040]; COG5 (BioGRID) [PMID 31073040]; COG8 (BioGRID) [PMID 31073040]; COPA (BioGRID) [PMID 31073040]; COPB1 (BioGRID) [PMID 31073040]; COPB2 (BioGRID) [PMID 31073040].
LMBR1L interacts with COPG1 (BioGRID) [PMID 31073040]; COPG2 (BioGRID) [PMID 31073040]; CORO7 (BioGRID) [PMID 31073040]; CPD (BioGRID) [PMID 31073040]; CPT1A (BioGRID) [PMID 31073040]; CREB3 (IntAct/BioGRID) [PMID 21516116]; CRELD1 (BioGRID) [PMID 31073040]; CSDE1 (BioGRID) [PMID 31073040]; CSE1L (BioGRID) [PMID 31073040]; CSTF2 (BioGRID) [PMID 31073040]; CSTF3 (BioGRID) [PMID 31073040]; CTDNEP1 (BioGRID) [PMID 31073040]; CTH (BioGRID) [PMID 31073040]; CTNNA1 (BioGRID) [PMID 31073040]; CTNNB1 (BioGRID) [PMID 31073040]; CTPS2 (BioGRID) [PMID 31073040]; CYC1 (BioGRID) [PMID 31073040]; CYP51A1 (BioGRID) [PMID 31073040]; DAD1 (BioGRID) [PMID 31073040]; DAG1 (BioGRID) [PMID 31073040]; DAGLB (BioGRID) [PMID 31073040]; DARS2 (BioGRID) [PMID 31073040]; DCAF16 (BioGRID) [PMID 31073040]; DCAKD (BioGRID) [PMID 31073040]; DDOST (BioGRID) [PMID 31073040].
LMBR1L interacts with DDRGK1 (BioGRID) [PMID 31073040]; DDX1 (BioGRID) [PMID 31073040]; DDX10 (BioGRID) [PMID 31073040]; DDX20 (BioGRID) [PMID 31073040]; DDX52 (BioGRID) [PMID 31073040]; DERL1 (BioGRID) [PMID 31073040]; DGKE (BioGRID) [PMID 31073040]; DHCR24 (BioGRID) [PMID 31073040]; DHCR7 (BioGRID) [PMID 31073040]; DHRS7 (BioGRID) [PMID 31073040]; DHRS7B (BioGRID) [PMID 31073040]; DIPK2A (BioGRID) [PMID 31073040]; DNAAF5 (BioGRID) [PMID 31073040]; DNAH2 (BioGRID) [PMID 31073040]; DNAJA1 (BioGRID) [PMID 31073040]; DNAJA2 (BioGRID) [PMID 31073040]; DNAJB1 (BioGRID) [PMID 31073040]; DNAJB12 (BioGRID) [PMID 31073040]; DNAJB14 (BioGRID) [PMID 31073040]; DNAJB2 (BioGRID) [PMID 31073040]; DNAJC11 (BioGRID) [PMID 31073040]; DNAJC16 (BioGRID) [PMID 31073040]; DNAJC18 (BioGRID) [PMID 31073040]; DNAJC3 (BioGRID) [PMID 31073040]; DNAJC7 (BioGRID) [PMID 31073040].
LMBR1L interacts with DNMT1 (BioGRID) [PMID 31073040]; DPM1 (BioGRID) [PMID 31073040]; DRG1 (BioGRID) [PMID 31073040]; DSC2 (BioGRID) [PMID 31073040]; DSG2 (BioGRID) [PMID 31073040]; DTL (BioGRID) [PMID 31073040]; DVL2 (BioGRID) [PMID 31073040]; DYNC1H1 (BioGRID) [PMID 31073040]; DYNC1LI1 (BioGRID) [PMID 31073040]; DYNC2H1 (BioGRID) [PMID 31073040]; EARS2 (BioGRID) [PMID 31073040]; ECPAS (BioGRID) [PMID 31073040]; ECSIT (BioGRID) [PMID 31073040]; EDC4 (BioGRID) [PMID 31073040]; EGFL7 (BioGRID) [PMID 31073040]; EIF2B2 (BioGRID) [PMID 31073040]; EIF2B3 (BioGRID) [PMID 31073040]; EIF2B4 (BioGRID) [PMID 31073040]; EIF2B5 (BioGRID) [PMID 31073040]; EIF2S1 (BioGRID) [PMID 31073040]; EIF3L (BioGRID) [PMID 31073040]; EIF4A1 (BioGRID) [PMID 31073040]; EIF4G1 (BioGRID) [PMID 31073040]; EIF4G2 (BioGRID) [PMID 31073040]; EIF4G3 (BioGRID) [PMID 31073040].
LMBR1L interacts with ELP1 (BioGRID) [PMID 31073040]; EMC1 (BioGRID) [PMID 31073040]; EMC10 (BioGRID) [PMID 31073040]; EMC2 (BioGRID) [PMID 31073040]; EMC3 (BioGRID) [PMID 31073040]; EMC4 (BioGRID) [PMID 31073040]; EMC6 (BioGRID) [PMID 31073040]; EMC7 (BioGRID) [PMID 31073040]; EMC8 (BioGRID) [PMID 31073040]; EMD (BioGRID) [PMID 31073040]; ENDOD1 (BioGRID) [PMID 31073040]; ENTREP3 (BioGRID) [PMID 31073040]; EPHA2 (BioGRID) [PMID 31073040]; EPHB4 (BioGRID) [PMID 31073040]; EPRS1 (BioGRID) [PMID 31073040]; ERC1 (BioGRID) [PMID 31073040]; ERCC6L (BioGRID) [PMID 31073040]; ERLEC1 (BioGRID) [PMID 31073040]; ERLIN1 (BioGRID) [PMID 31073040]; ERLIN2 (BioGRID) [PMID 31073040]; ERP44 (BioGRID) [PMID 31073040]; ESPL1 (BioGRID) [PMID 31073040]; ESYT1 (BioGRID) [PMID 31073040]; ESYT2 (BioGRID) [PMID 31073040]; EVC2 (IntAct/BioGRID) [PMID 26638075].
LMBR1L interacts with EXD2 (BioGRID) [PMID 31073040]; EXOC4 (BioGRID) [PMID 31073040]; EXOC6 (BioGRID) [PMID 31073040]; EXOC7 (BioGRID) [PMID 31073040]; EXOC8 (BioGRID) [PMID 31073040]; EXT2 (BioGRID) [PMID 31073040]; FADS1 (BioGRID) [PMID 31073040]; FAF1 (BioGRID) [PMID 31073040]; FAF2 (BioGRID) [PMID 31073040]; FAM131B (BioGRID) [PMID 31073040]; FAM171A2 (BioGRID) [PMID 31073040]; FAM20B (BioGRID) [PMID 31073040]; FAM234A (BioGRID) [PMID 31073040]; FAM234B (BioGRID) [PMID 31073040]; FAM8A1 (BioGRID) [PMID 31073040]; FANCA (BioGRID) [PMID 31073040]; FANCD2 (BioGRID) [PMID 31073040]; FANCI (BioGRID) [PMID 31073040]; FAR1 (BioGRID) [PMID 31073040]; FARSA (BioGRID) [PMID 31073040]; FARSB (BioGRID) [PMID 31073040]; FASN (BioGRID) [PMID 31073040]; FASTKD5 (BioGRID) [PMID 31073040]; FDFT1 (BioGRID) [PMID 31073040]; FEN1 (BioGRID) [PMID 31073040].
LMBR1L interacts with FKBP10 (BioGRID) [PMID 31073040]; FKBP8 (BioGRID) [PMID 31073040]; FKRP (BioGRID) [PMID 31073040]; FLNA (BioGRID) [PMID 31073040]; FLVCR1 (BioGRID) [PMID 31073040]; FMC1 (BioGRID) [PMID 31073040]; FNDC3A (BioGRID) [PMID 31073040]; FOXRED2 (BioGRID) [PMID 31073040]; FUBP3 (BioGRID) [PMID 31073040]; FUT8 (BioGRID) [PMID 31073040]; FZD6 (BioGRID) [PMID 31073040]; GAA (BioGRID) [PMID 31073040]; GALNT1 (BioGRID) [PMID 31073040]; GALNT12 (BioGRID) [PMID 31073040]; GALNT2 (BioGRID) [PMID 31073040]; GALNT7 (BioGRID) [PMID 31073040]; GANAB (BioGRID) [PMID 31073040]; GAPVD1 (BioGRID) [PMID 31073040]; GCDH (BioGRID) [PMID 31073040]; GCN1 (BioGRID) [PMID 31073040]; GEMIN4 (BioGRID) [PMID 31073040]; GET4 (BioGRID) [PMID 31073040]; GFPT1 (BioGRID) [PMID 31073040]; GGT7 (BioGRID) [PMID 31073040]; GHDC (BioGRID) [PMID 31073040].
LMBR1L interacts with GJA1 (BioGRID) [PMID 31073040]; GLA (BioGRID) [PMID 31073040]; GLB1 (BioGRID) [PMID 31073040]; GLE1 (BioGRID) [PMID 31073040]; GLMN (BioGRID) [PMID 31073040]; GLT8D1 (BioGRID) [PMID 31073040]; GNB1 (BioGRID) [PMID 31073040]; GNL3L (BioGRID) [PMID 31073040]; GOLIM4 (BioGRID) [PMID 31073040]; GOLM1 (BioGRID) [PMID 31073040]; GORASP2 (BioGRID) [PMID 31073040]; GP1BB (BioGRID) [PMID 31073040]; GPC4 (BioGRID) [PMID 31073040]; GPR180 (BioGRID) [PMID 31073040]; GPRASP2 (BioGRID) [PMID 31073040]; GPRC5C (BioGRID) [PMID 31073040]; GPS1 (BioGRID) [PMID 31073040]; GPX8 (BioGRID) [PMID 31073040]; GRAMD1A (BioGRID) [PMID 31073040]; GSK3A (BioGRID) [PMID 31073040]; GSK3B (BioGRID) [PMID 31073040]; GTF3C3 (BioGRID) [PMID 31073040]; HACD2 (BioGRID) [PMID 31073040]; HACD3 (BioGRID) [PMID 31073040]; HADHA (BioGRID) [PMID 31073040].
LMBR1L interacts with HADHB (BioGRID) [PMID 31073040]; HAT1 (BioGRID) [PMID 31073040]; HDLBP (BioGRID) [PMID 31073040]; HEATR1 (BioGRID) [PMID 31073040]; HEATR3 (BioGRID) [PMID 31073040]; HEATR5B (BioGRID) [PMID 31073040]; HECTD1 (BioGRID) [PMID 31073040]; HECTD3 (BioGRID) [PMID 31073040]; HELLS (BioGRID) [PMID 31073040]; HERPUD1 (BioGRID) [PMID 31073040]; HGH1 (BioGRID) [PMID 31073040]; HK2 (BioGRID) [PMID 31073040]; HLA-A (BioGRID) [PMID 31073040]; HLA-C (BioGRID) [PMID 31073040]; HM13 (BioGRID) [PMID 31073040]; HMOX2 (BioGRID) [PMID 31073040]; HNRNPM (BioGRID) [PMID 31073040]; HOOK1 (BioGRID) [PMID 31073040]; HS2ST1 (BioGRID) [PMID 31073040]; HS6ST2 (BioGRID) [PMID 31073040]; HSD17B12 (BioGRID) [PMID 31073040]; HSDL2 (BioGRID) [PMID 31073040]; HSP90AB1 (BioGRID) [PMID 31073040]; HSPA14 (BioGRID) [PMID 31073040]; HSPA2 (BioGRID) [PMID 31073040].
LMBR1L interacts with HSPA4 (BioGRID) [PMID 31073040]; HSPA4L (BioGRID) [PMID 31073040]; HSPA6 (BioGRID) [PMID 31073040]; HSPB1 (BioGRID) [PMID 31073040]; HSPBP1 (BioGRID) [PMID 31073040]; HSPH1 (BioGRID) [PMID 31073040]; HUWE1 (BioGRID) [PMID 31073040]; HYOU1 (BioGRID) [PMID 31073040]; IARS1 (BioGRID) [PMID 31073040]; IFRD1 (BioGRID) [PMID 31073040]; IFT74 (BioGRID) [PMID 31073040]; IGF2R (BioGRID) [PMID 31073040]; IGSF8 (BioGRID) [PMID 31073040]; ILVBL (BioGRID) [PMID 31073040]; IMMT (BioGRID) [PMID 31073040]; IMPDH2 (BioGRID) [PMID 31073040]; INF2 (BioGRID) [PMID 31073040]; INTS5 (BioGRID) [PMID 31073040]; INTS7 (BioGRID) [PMID 31073040]; INTS8 (BioGRID) [PMID 31073040]; IPO11 (BioGRID) [PMID 31073040]; IPO4 (BioGRID) [PMID 31073040]; IPO7 (BioGRID) [PMID 31073040]; IPO9 (BioGRID) [PMID 31073040]; IQGAP1 (BioGRID) [PMID 31073040].
LMBR1L interacts with IQGAP3 (BioGRID) [PMID 31073040]; IRAK1 (BioGRID) [PMID 31073040]; ITCH (BioGRID) [PMID 31073040]; ITM2B (BioGRID) [PMID 31073040]; ITM2C (BioGRID) [PMID 31073040]; ITPR3 (BioGRID) [PMID 31073040]; JAG2 (BioGRID) [PMID 31073040]; JAGN1 (BioGRID) [PMID 31073040]; JPH1 (BioGRID) [PMID 31073040]; KARS1 (BioGRID) [PMID 31073040]; KCTD9 (BioGRID) [PMID 31073040]; KIAA2013 (BioGRID) [PMID 31073040]; KIDINS220 (BioGRID) [PMID 31073040]; KIF11 (BioGRID) [PMID 31073040]; KIF1A (BioGRID) [PMID 31073040]; KIF5B (BioGRID) [PMID 31073040]; KIFBP (BioGRID) [PMID 31073040]; KIRREL1 (BioGRID) [PMID 31073040]; KLHDC4 (BioGRID) [PMID 31073040]; KPNA2 (BioGRID) [PMID 31073040]; KPNA6 (BioGRID) [PMID 31073040]; KPNB1 (BioGRID) [PMID 31073040]; KRT18 (BioGRID) [PMID 31073040]; KTN1 (BioGRID) [PMID 31073040]; LAPTM4A (BioGRID) [PMID 31073040].
LMBR1L interacts with LARP4B (BioGRID) [PMID 31073040]; LARS1 (BioGRID) [PMID 31073040]; LBR (BioGRID) [PMID 31073040]; LCLAT1 (BioGRID) [PMID 31073040]; LCN1 (BioGRID/HPRD) [PMID 11287427]; LEMD2 (BioGRID) [PMID 31073040]; LEMD3 (BioGRID) [PMID 31073040]; LMAN1 (BioGRID) [PMID 31073040]; LMAN2 (BioGRID) [PMID 31073040]; LMBR1 (BioGRID) [PMID 31073040]; LMF2 (BioGRID) [PMID 31073040]; LMNB1 (BioGRID) [PMID 31073040]; LMNB2 (BioGRID) [PMID 31073040]; LNPK (BioGRID) [PMID 31073040]; LPCAT1 (BioGRID) [PMID 31073040]; LPCAT2 (BioGRID) [PMID 31073040]; LPGAT1 (BioGRID) [PMID 31073040]; LRIG1 (BioGRID) [PMID 31073040]; LRP6 (BioGRID) [PMID 31073040]; LRPPRC (BioGRID) [PMID 31073040]; LRRC40 (BioGRID) [PMID 31073040]; LRRC47 (BioGRID) [PMID 31073040]; LRRC59 (BioGRID) [PMID 31073040]; LSR (BioGRID) [PMID 31073040]; LSS (BioGRID) [PMID 31073040].
LMBR1L interacts with LTV1 (BioGRID) [PMID 31073040]; MAGEA11 (BioGRID) [PMID 26871637]; MAGED1 (BioGRID) [PMID 31073040]; MAGED2 (BioGRID) [PMID 31073040]; MAGT1 (BioGRID) [PMID 31073040]; MAN1A1 (BioGRID) [PMID 31073040]; MAN1B1 (BioGRID) [PMID 31073040]; MAP3K7 (BioGRID) [PMID 31073040]; MAPK1 (BioGRID) [PMID 31073040]; MAPRE2 (BioGRID) [PMID 31073040]; MARCHF7 (BioGRID) [PMID 31073040]; MARS1 (BioGRID) [PMID 31073040]; MBOAT7 (BioGRID) [PMID 31073040]; MCM6 (BioGRID) [PMID 31073040]; MED24 (BioGRID) [PMID 31073040]; METTL16 (BioGRID) [PMID 31073040]; MGAT1 (BioGRID) [PMID 31073040]; MGAT2 (BioGRID) [PMID 31073040]; MIA3 (BioGRID) [PMID 31073040]; MINDY1 (BioGRID) [PMID 31073040]; MLF2 (BioGRID) [PMID 31073040]; MMS19 (BioGRID) [PMID 31073040]; MOGS (BioGRID) [PMID 31073040]; MSH2 (BioGRID) [PMID 31073040]; MT-ATP6 (BioGRID) [PMID 31073040].
LMBR1L interacts with MT-CO2 (BioGRID) [PMID 31073040]; MTCH1 (BioGRID) [PMID 31073040]; MTCH2 (BioGRID) [PMID 31073040]; MTOR (BioGRID) [PMID 31073040]; MTR (BioGRID) [PMID 31073040]; MTX1 (BioGRID) [PMID 31073040]; MTX2 (BioGRID) [PMID 31073040]; MTX3 (BioGRID) [PMID 31073040]; MUL1 (BioGRID) [PMID 31073040]; MYBBP1A (BioGRID) [PMID 31073040]; MYH11 (BioGRID) [PMID 31073040]; MYO6 (BioGRID) [PMID 31073040]; NAA15 (BioGRID) [PMID 31073040]; NAA25 (BioGRID) [PMID 31073040]; NAA35 (BioGRID) [PMID 31073040]; NAP1L1 (BioGRID) [PMID 31073040]; NAT14 (BioGRID) [PMID 31073040]; NBR1 (BioGRID) [PMID 31073040]; NCAPD2 (BioGRID) [PMID 31073040]; NCAPD3 (BioGRID) [PMID 31073040]; NCAPG (BioGRID) [PMID 31073040]; NCAPG2 (BioGRID) [PMID 31073040]; NCDN (BioGRID) [PMID 31073040]; NCKAP1 (BioGRID) [PMID 31073040]; NCLN (BioGRID) [PMID 31073040].
LMBR1L interacts with NCSTN (BioGRID) [PMID 31073040]; NDC1 (BioGRID) [PMID 31073040]; NDFIP2 (BioGRID) [PMID 31073040]; NDUFA12 (BioGRID) [PMID 31073040]; NDUFA13 (BioGRID) [PMID 31073040]; NDUFA2 (BioGRID) [PMID 31073040]; NDUFA5 (BioGRID) [PMID 31073040]; NDUFA6 (BioGRID) [PMID 31073040]; NDUFA7 (BioGRID) [PMID 31073040]; NDUFA8 (BioGRID) [PMID 31073040]; NDUFA9 (BioGRID) [PMID 31073040]; NDUFAF3 (BioGRID) [PMID 31073040]; NDUFB10 (BioGRID) [PMID 31073040]; NDUFS2 (BioGRID) [PMID 31073040]; NDUFS3 (BioGRID) [PMID 31073040]; NDUFS4 (BioGRID) [PMID 31073040]; NDUFS7 (BioGRID) [PMID 31073040]; NDUFS8 (BioGRID) [PMID 31073040]; NDUFV1 (BioGRID) [PMID 31073040]; NDUFV2 (BioGRID) [PMID 31073040]; NDUFV3 (BioGRID) [PMID 31073040]; NECTIN2 (BioGRID) [PMID 31073040]; NEMP1 (BioGRID) [PMID 31073040]; NFXL1 (BioGRID) [PMID 31073040]; NISCH (BioGRID) [PMID 31073040].
LMBR1L interacts with NMD3 (BioGRID) [PMID 31073040]; NOC2L (BioGRID) [PMID 31073040]; NOC3L (BioGRID) [PMID 31073040]; NOMO3 (BioGRID) [PMID 31073040]; NPC1 (BioGRID) [PMID 31073040]; NPTN (BioGRID) [PMID 31073040]; NR2F1 (BioGRID) [PMID 31073040]; NRM (BioGRID) [PMID 31073040]; NRSN2 (BioGRID) [PMID 31073040]; NSF (BioGRID) [PMID 31073040]; NSUN2 (BioGRID) [PMID 31073040]; NT5C3A (BioGRID) [PMID 31073040]; NUFIP2 (BioGRID) [PMID 31073040]; NUP107 (BioGRID) [PMID 31073040]; NUP133 (BioGRID) [PMID 31073040]; NUP153 (BioGRID) [PMID 31073040]; NUP155 (BioGRID) [PMID 31073040]; NUP188 (BioGRID) [PMID 31073040]; NUP205 (BioGRID) [PMID 31073040]; NUP210 (BioGRID) [PMID 31073040]; NUP214 (BioGRID) [PMID 31073040]; NUP85 (BioGRID) [PMID 31073040]; NUP88 (BioGRID) [PMID 31073040]; NUP93 (BioGRID) [PMID 31073040]; NUP98 (BioGRID) [PMID 31073040].
LMBR1L interacts with NUS1 (BioGRID) [PMID 31073040]; OBSL1 (BioGRID) [PMID 31073040]; OCLN (BioGRID) [PMID 31073040]; OCRL (BioGRID) [PMID 31073040]; OGA (BioGRID) [PMID 31073040]; OPA1 (BioGRID) [PMID 31073040]; OSBPL8 (BioGRID) [PMID 31073040]; OSGEP (BioGRID) [PMID 31073040]; OTULINL (BioGRID) [PMID 31073040]; P3H1 (BioGRID) [PMID 31073040]; P4HA1 (BioGRID) [PMID 31073040]; PA2G4 (BioGRID) [PMID 31073040]; PCK2 (BioGRID) [PMID 31073040]; PCSK6 (BioGRID) [PMID 31073040]; PDCD2L (BioGRID) [PMID 31073040]; PDCD6IP (BioGRID) [PMID 31073040]; PDE12 (BioGRID) [PMID 31073040]; PDE3B (BioGRID) [PMID 31073040]; PDIA4 (BioGRID) [PMID 31073040]; PDIA6 (BioGRID) [PMID 31073040]; PDS5A (BioGRID) [PMID 31073040]; PDS5B (BioGRID) [PMID 31073040]; PDXDC1 (BioGRID) [PMID 31073040]; PDXP (BioGRID) [PMID 31073040]; PELO (BioGRID) [PMID 31073040].
LMBR1L interacts with PES1 (BioGRID) [PMID 31073040]; PEX1 (BioGRID) [PMID 31073040]; PEX11B (BioGRID) [PMID 31073040]; PFKP (BioGRID) [PMID 31073040]; PGM3 (BioGRID) [PMID 31073040]; PGRMC1 (BioGRID) [PMID 31073040]; PGRMC2 (BioGRID) [PMID 31073040]; PHB1 (BioGRID) [PMID 31073040]; PHB2 (BioGRID) [PMID 31073040]; PHGDH (BioGRID) [PMID 31073040]; PI4KA (BioGRID) [PMID 31073040]; PIGS (BioGRID) [PMID 31073040]; PIP4P1 (BioGRID) [PMID 31073040]; PJA1 (BioGRID) [PMID 31073040]; PJA2 (BioGRID) [PMID 31073040]; PLAA (BioGRID) [PMID 31073040]; PLAT (BioGRID) [PMID 31073040]; PLD3 (BioGRID) [PMID 31073040]; PLEKHB2 (BioGRID) [PMID 31073040]; PLG (BioGRID) [PMID 31073040]; PLOD1 (BioGRID) [PMID 31073040]; PLOD2 (BioGRID) [PMID 31073040]; PLXNB2 (BioGRID) [PMID 31073040]; PNO1 (BioGRID) [PMID 31073040]; PNPLA6 (BioGRID) [PMID 31073040].
LMBR1L interacts with POFUT1 (BioGRID) [PMID 31073040]; POLE (BioGRID) [PMID 31073040]; POLR1A (BioGRID) [PMID 31073040]; POLR1C (BioGRID) [PMID 31073040]; POLR2B (BioGRID) [PMID 31073040]; POLR2E (BioGRID) [PMID 31073040]; POM121 (BioGRID) [PMID 31073040]; POM121C (BioGRID) [PMID 31073040]; POMK (BioGRID) [PMID 31073040]; POR (BioGRID) [PMID 31073040]; PPIL2 (BioGRID) [PMID 31073040]; PPM1F (BioGRID) [PMID 31073040]; PPM1G (BioGRID) [PMID 31073040]; PPP2R1A (BioGRID) [PMID 31073040]; PPP2R5D (BioGRID) [PMID 31073040]; PPP2R5E (BioGRID) [PMID 31073040]; PPP6C (BioGRID) [PMID 31073040]; PPP6R1 (BioGRID) [PMID 31073040]; PPP6R3 (BioGRID) [PMID 31073040]; PRAF2 (BioGRID) [PMID 31073040]; PREB (BioGRID) [PMID 31073040]; PRKAR2A (BioGRID) [PMID 31073040]; PRKDC (BioGRID) [PMID 31073040]; PSMA1 (BioGRID) [PMID 31073040]; PSMA3 (BioGRID) [PMID 31073040].
LMBR1L interacts with PSMB2 (BioGRID) [PMID 31073040]; PSMB4 (BioGRID) [PMID 31073040]; PSMB6 (BioGRID) [PMID 31073040]; PSMB7 (BioGRID) [PMID 31073040]; PSMC1 (BioGRID) [PMID 31073040]; PSMC2 (BioGRID) [PMID 31073040]; PSMC3 (BioGRID) [PMID 31073040]; PSMC4 (BioGRID) [PMID 31073040]; PSMC5 (BioGRID) [PMID 31073040]; PSMC6 (BioGRID) [PMID 31073040]; PSMD1 (BioGRID) [PMID 31073040]; PSMD11 (BioGRID) [PMID 31073040]; PSMD2 (BioGRID) [PMID 31073040]; PSMD8 (BioGRID) [PMID 31073040]; PTDSS2 (BioGRID) [PMID 31073040]; PTGES3 (BioGRID) [PMID 31073040]; PTGFRN (BioGRID) [PMID 31073040]; PTK7 (BioGRID) [PMID 31073040]; PTPMT1 (BioGRID) [PMID 31073040]; PTPRF (BioGRID) [PMID 31073040]; PTPRK (BioGRID) [PMID 31073040]; PTPRN (BioGRID) [PMID 27432908]; PTRH2 (BioGRID) [PMID 31073040]; PUM1 (BioGRID) [PMID 31073040]; PVR (BioGRID) [PMID 31073040].
LMBR1L interacts with PXDN (BioGRID) [PMID 31073040]; PXMP2 (BioGRID) [PMID 31073040]; QARS1 (BioGRID) [PMID 31073040]; QKI (BioGRID) [PMID 31073040]; QPCTL (BioGRID) [PMID 31073040]; QRICH1 (BioGRID) [PMID 31073040]; QSOX2 (BioGRID) [PMID 31073040]; RAB10 (BioGRID) [PMID 31073040]; RAB14 (BioGRID) [PMID 31073040]; RAB1A (BioGRID) [PMID 31073040]; RAB39A (BioGRID) [PMID 31073040]; RAB3GAP1 (BioGRID) [PMID 31073040]; RAB3GAP2 (BioGRID) [PMID 31073040]; RAB6A (BioGRID) [PMID 31073040]; RABEP1 (BioGRID) [PMID 31073040]; RABGGTB (BioGRID) [PMID 31073040]; RABL3 (BioGRID) [PMID 31073040]; RAE1 (BioGRID) [PMID 31073040]; RANBP2 (BioGRID) [PMID 31073040]; RANBP6 (BioGRID) [PMID 31073040]; RANGAP1 (BioGRID) [PMID 31073040]; RARS1 (BioGRID) [PMID 31073040]; RAVER1 (BioGRID) [PMID 31073040]; RBX1 (BioGRID) [PMID 31073040]; RDH11 (BioGRID) [PMID 31073040].
LMBR1L interacts with RDH14 (BioGRID) [PMID 31073040]; RER1 (BioGRID) [PMID 31073040]; RETREG3 (BioGRID) [PMID 31073040]; RFC3 (BioGRID) [PMID 31073040]; RFT1 (BioGRID) [PMID 31073040]; RHBDD3 (BioGRID) [PMID 31073040]; RHOT2 (BioGRID) [PMID 31073040]; RIC8A (BioGRID) [PMID 31073040]; RIGI (BioGRID) [PMID 32513696]; RINT1 (BioGRID) [PMID 31073040]; RMDN3 (BioGRID) [PMID 31073040]; RNF115 (BioGRID) [PMID 31073040]; RNF126 (BioGRID) [PMID 31073040]; RNF170 (BioGRID) [PMID 31073040]; RNF185 (BioGRID) [PMID 31073040]; RNF43 (BioGRID) [PMID 31073040]; RNF5 (BioGRID) [PMID 31073040]; RO60 (BioGRID) [PMID 31073040]; RPAP1 (BioGRID) [PMID 31073040]; RPL29 (BioGRID) [PMID 31073040]; RPL7L1 (BioGRID) [PMID 31073040]; RPLP1 (BioGRID) [PMID 31073040]; RPN1 (BioGRID) [PMID 31073040]; RPN2 (BioGRID) [PMID 31073040]; RPRD1A (BioGRID) [PMID 31073040].
LMBR1L interacts with RPTOR (BioGRID) [PMID 31073040]; RRP1 (BioGRID) [PMID 31073040]; RRP12 (BioGRID) [PMID 31073040]; RTN1 (BioGRID) [PMID 31073040]; RTN2 (BioGRID) [PMID 31073040]; RTN3 (BioGRID) [PMID 31073040]; RTN4 (BioGRID) [PMID 31073040]; SAAL1 (BioGRID) [PMID 31073040]; SACM1L (BioGRID) [PMID 31073040]; SAMHD1 (BioGRID) [PMID 31073040]; SAMM50 (BioGRID) [PMID 31073040]; SARAF (BioGRID) [PMID 31073040]; SARM1 (BioGRID) [PMID 31073040]; SARS1 (BioGRID) [PMID 31073040]; SC5D (BioGRID) [PMID 31073040]; SCAMP2 (BioGRID) [PMID 31073040]; SCAMP3 (BioGRID) [PMID 31073040]; SCAMP4 (BioGRID) [PMID 31073040]; SCAP (BioGRID) [PMID 31073040]; SCARF2 (BioGRID) [PMID 31073040]; SCFD1 (BioGRID) [PMID 31073040]; SCGB1A1 (HPRD) [PMID 16423471]; SCO2 (BioGRID) [PMID 31073040]; SCRIB (BioGRID) [PMID 31073040]; SCYL1 (BioGRID) [PMID 31073040].
LMBR1L interacts with SDE2 (BioGRID) [PMID 31073040]; SDF2L1 (BioGRID) [PMID 31073040]; SDHA (BioGRID) [PMID 31073040]; SEC11A (BioGRID) [PMID 31073040]; SEC22B (BioGRID) [PMID 31073040]; SEC23A (BioGRID) [PMID 31073040]; SEC23IP (BioGRID) [PMID 31073040]; SEC24B (BioGRID) [PMID 31073040]; SEC31A (BioGRID) [PMID 31073040]; SEC61A1 (BioGRID) [PMID 31073040]; SEC62 (BioGRID) [PMID 31073040]; SEC63 (BioGRID) [PMID 31073040]; SEL1L (BioGRID) [PMID 31073040]; SELENOK (BioGRID) [PMID 31073040]; SEMA4C (BioGRID) [PMID 31073040]; SEPTIN7 (BioGRID) [PMID 31073040]; SERINC1 (BioGRID) [PMID 31073040]; SERPINH1 (BioGRID) [PMID 31073040]; SFXN1 (BioGRID) [PMID 31073040]; SFXN4 (BioGRID) [PMID 31073040]; SGSH (BioGRID) [PMID 31073040]; SGTA (BioGRID) [PMID 31073040]; SIGMAR1 (BioGRID) [PMID 31073040]; SKIC2 (BioGRID) [PMID 31073040]; SLC12A2 (BioGRID) [PMID 31073040].
LMBR1L interacts with SLC12A9 (BioGRID) [PMID 31073040]; SLC16A1 (BioGRID) [PMID 31073040]; SLC19A1 (BioGRID) [PMID 31073040]; SLC19A2 (BioGRID) [PMID 31073040]; SLC1A5 (BioGRID) [PMID 31073040]; SLC25A1 (BioGRID) [PMID 31073040]; SLC25A12 (BioGRID) [PMID 31073040]; SLC25A22 (BioGRID) [PMID 31073040]; SLC27A3 (BioGRID) [PMID 31073040]; SLC27A4 (BioGRID) [PMID 31073040]; SLC30A9 (BioGRID) [PMID 31073040]; SLC33A1 (BioGRID) [PMID 31073040]; SLC35B2 (BioGRID) [PMID 31073040]; SLC35E1 (BioGRID) [PMID 31073040]; SLC38A2 (BioGRID) [PMID 31073040]; SLC3A2 (BioGRID) [PMID 31073040]; SLC43A1 (BioGRID) [PMID 31073040]; SLC47A1 (BioGRID) [PMID 31073040]; SLC4A2 (BioGRID) [PMID 31073040]; SLC6A15 (BioGRID) [PMID 31073040]; SLC7A1 (BioGRID) [PMID 31073040]; SLIT2 (BioGRID) [PMID 31073040]; SMC3 (BioGRID) [PMID 31073040]; SMC4 (BioGRID) [PMID 31073040]; SND1 (BioGRID) [PMID 31073040].
LMBR1L interacts with SNX4 (BioGRID) [PMID 31073040]; SNX9 (BioGRID) [PMID 31073040]; SORT1 (BioGRID) [PMID 31073040]; SPAG5 (BioGRID) [PMID 31073040]; SPCS2 (BioGRID) [PMID 31073040]; SPCS3 (BioGRID) [PMID 31073040]; SPINT2 (BioGRID) [PMID 31073040]; SPTLC1 (BioGRID) [PMID 31073040]; SPTLC2 (BioGRID) [PMID 31073040]; SQSTM1 (BioGRID) [PMID 31073040]; SREBF2 (BioGRID) [PMID 31073040]; SRM (BioGRID) [PMID 31073040]; SRP68 (BioGRID) [PMID 31073040]; SRP72 (BioGRID) [PMID 31073040]; SRPRA (BioGRID) [PMID 31073040]; SRPRB (BioGRID) [PMID 31073040]; SSR1 (BioGRID) [PMID 31073040]; SSR3 (BioGRID) [PMID 31073040]; SSR4 (BioGRID) [PMID 31073040]; STAG2 (BioGRID) [PMID 31073040]; STC2 (BioGRID) [PMID 31073040]; STIM1 (BioGRID) [PMID 31073040]; STK26 (BioGRID) [PMID 31073040]; STOM (BioGRID) [PMID 31073040]; STT3A (BioGRID) [PMID 31073040].
LMBR1L interacts with STT3B (BioGRID) [PMID 31073040]; STX12 (BioGRID) [PMID 31073040]; STX18 (BioGRID) [PMID 31073040]; STX5 (BioGRID) [PMID 31073040]; STX7 (BioGRID) [PMID 31073040]; STXBP3 (BioGRID) [PMID 31073040]; SUMF2 (BioGRID) [PMID 31073040]; SUN1 (BioGRID) [PMID 31073040]; SURF4 (BioGRID) [PMID 31073040]; SYMPK (BioGRID) [PMID 31073040]; TAOK2 (BioGRID) [PMID 31073040]; TAPBP (BioGRID) [PMID 31073040]; TARBP1 (BioGRID) [PMID 31073040]; TARS1 (BioGRID) [PMID 31073040]; TARS2 (BioGRID) [PMID 31073040]; TBC1D10B (BioGRID) [PMID 31073040]; TBC1D15 (BioGRID) [PMID 31073040]; TBC1D9B (BioGRID) [PMID 31073040]; TBCD (BioGRID) [PMID 31073040]; TBK1 (BioGRID) [PMID 31073040]; TBL2 (BioGRID) [PMID 31073040]; TBL3 (BioGRID) [PMID 31073040]; TBRG4 (BioGRID) [PMID 31073040]; TCAF1 (BioGRID) [PMID 31073040]; TCF25 (BioGRID) [PMID 31073040].
LMBR1L interacts with TCOF1 (BioGRID) [PMID 31073040]; TCTN2 (IntAct/BioGRID) [PMID 26638075]; TCTN3 (IntAct/BioGRID) [PMID 26638075]; TECR (BioGRID) [PMID 31073040]; TELO2 (BioGRID) [PMID 31073040]; TEX10 (BioGRID) [PMID 31073040]; TFRC (BioGRID) [PMID 31073040]; THADA (BioGRID) [PMID 31073040]; THEM6 (BioGRID) [PMID 31073040]; TIMELESS (BioGRID) [PMID 31073040]; TIMM17B (BioGRID) [PMID 31073040]; TIMM21 (BioGRID) [PMID 31073040]; TIMM23 (BioGRID) [PMID 31073040]; TIMM29 (BioGRID) [PMID 31073040]; TIMMDC1 (BioGRID) [PMID 31073040]; TLN1 (BioGRID) [PMID 31073040]; TM9SF1 (BioGRID) [PMID 31073040]; TM9SF2 (BioGRID) [PMID 31073040]; TM9SF3 (BioGRID) [PMID 31073040]; TMCO1 (BioGRID) [PMID 31073040]; TMED10 (BioGRID) [PMID 31073040]; TMED9 (BioGRID) [PMID 31073040]; TMEM109 (BioGRID) [PMID 31073040]; TMEM115 (BioGRID) [PMID 31073040]; TMEM127 (BioGRID) [PMID 31073040].
LMBR1L interacts with TMEM143 (BioGRID) [PMID 31073040]; TMEM165 (BioGRID) [PMID 31073040]; TMEM201 (BioGRID) [PMID 31073040]; TMEM209 (BioGRID) [PMID 31073040]; TMEM214 (BioGRID) [PMID 31073040]; TMEM259 (BioGRID) [PMID 31073040]; TMEM33 (BioGRID) [PMID 31073040]; TMEM41B (BioGRID) [PMID 31073040]; TMEM59 (BioGRID) [PMID 31073040]; TMEM9 (BioGRID) [PMID 31073040]; TMPO (BioGRID) [PMID 31073040]; TMTC3 (BioGRID) [PMID 31073040]; TMUB1 (BioGRID) [PMID 31073040]; TMX1 (BioGRID) [PMID 31073040]; TMX3 (BioGRID) [PMID 31073040]; TNPO1 (BioGRID) [PMID 31073040]; TNPO3 (BioGRID) [PMID 31073040]; TOLLIP (BioGRID) [PMID 31073040]; TOM1 (BioGRID) [PMID 31073040]; TOM1L2 (BioGRID) [PMID 31073040]; TOMM22 (BioGRID) [PMID 31073040]; TOMM70 (BioGRID) [PMID 31073040]; TOR1AIP1 (BioGRID) [PMID 31073040]; TOR1AIP2 (BioGRID) [PMID 31073040]; TRABD (BioGRID) [PMID 31073040].
LMBR1L interacts with TRAFD1 (BioGRID) [PMID 31073040]; TRAPPC3 (BioGRID) [PMID 31073040]; TRIM32 (BioGRID) [PMID 31073040]; TRIP12 (BioGRID) [PMID 31073040]; TRIP13 (BioGRID) [PMID 31073040]; TSC2 (BioGRID) [PMID 31073040]; TSPAN3 (BioGRID) [PMID 31073040]; TSPYL1 (BioGRID) [PMID 31073040]; TTC13 (BioGRID) [PMID 31073040]; TTC27 (BioGRID) [PMID 31073040]; TTF2 (BioGRID) [PMID 31073040]; TTI2 (BioGRID) [PMID 31073040]; TTLL12 (BioGRID) [PMID 31073040]; TUBB2A (BioGRID) [PMID 31073040]; TUBG1 (BioGRID) [PMID 31073040]; TUBGCP2 (BioGRID) [PMID 31073040]; TUFM (BioGRID) [PMID 31073040]; TUT7 (BioGRID) [PMID 31073040]; TVP23C (BioGRID) [PMID 31073040]; UBAC2 (BioGRID) [PMID 31073040]; UBBP4 (BioGRID) [PMID 31073040]; UBC (BioGRID) [PMID 31073040]; UBE2O (BioGRID) [PMID 31073040]; UBE3A (BioGRID) [PMID 31073040]; UBE4B (BioGRID) [PMID 31073040].
LMBR1L interacts with UBIAD1 (BioGRID) [PMID 31073040]; UBL4A (BioGRID) [PMID 31073040]; UBQLN1 (BioGRID) [PMID 31073040]; UBQLN2 (BioGRID) [PMID 31073040]; UBQLN4 (BioGRID) [PMID 31073040]; UBR4 (BioGRID) [PMID 31073040]; UBR5 (BioGRID) [PMID 31073040]; UCHL5 (BioGRID) [PMID 31073040]; UFL1 (BioGRID) [PMID 31073040]; UGGT2 (BioGRID) [PMID 31073040]; UGT8 (BioGRID) [PMID 31073040]; UMPS (BioGRID) [PMID 31073040]; UNC45A (BioGRID) [PMID 31073040]; UPF1 (BioGRID) [PMID 31073040]; UQCRH (BioGRID) [PMID 31073040]; UQCRQ (BioGRID) [PMID 31073040]; URB1 (BioGRID) [PMID 31073040]; URB2 (BioGRID) [PMID 31073040]; URGCP (BioGRID) [PMID 31073040]; USE1 (BioGRID) [PMID 31073040]; USO1 (BioGRID) [PMID 31073040]; USP14 (BioGRID) [PMID 31073040]; USP19 (BioGRID) [PMID 31073040]; USP24 (BioGRID) [PMID 31073040]; USP5 (BioGRID) [PMID 31073040].
LMBR1L interacts with USP9X (BioGRID) [PMID 31073040]; UTP20 (BioGRID) [PMID 31073040]; UTP6 (BioGRID) [PMID 31073040]; VAC14 (BioGRID) [PMID 31073040]; VAMP7 (BioGRID) [PMID 31073040]; VAPA (BioGRID) [PMID 31073040]; VAPB (BioGRID) [PMID 31073040]; VARS1 (BioGRID) [PMID 31073040]; VCP (BioGRID) [PMID 31073040]; VCPIP1 (BioGRID) [PMID 31073040]; VDAC1 (BioGRID) [PMID 31073040]; VDAC2 (BioGRID) [PMID 31073040]; VDAC3 (BioGRID) [PMID 31073040]; VEZT (BioGRID) [PMID 31073040]; VKORC1 (BioGRID) [PMID 31073040]; VKORC1L1 (BioGRID) [PMID 31073040]; VPS35 (BioGRID) [PMID 31073040]; VPS4A (BioGRID) [PMID 31073040]; VPS51 (BioGRID) [PMID 31073040]; VPS52 (BioGRID) [PMID 31073040]; VPS53 (BioGRID) [PMID 31073040]; VRK2 (BioGRID) [PMID 31073040]; VTI1B (BioGRID) [PMID 31073040]; WAPL (BioGRID) [PMID 31073040]; WFS1 (BioGRID) [PMID 31073040].
LMBR1L interacts with WLS (BioGRID) [PMID 31073040]; WNK3 (BioGRID) [PMID 31073040]; WRNIP1 (BioGRID) [PMID 31073040]; XPO1 (BioGRID) [PMID 31073040]; XPO5 (BioGRID) [PMID 31073040]; XPO6 (BioGRID) [PMID 31073040]; XPO7 (BioGRID) [PMID 31073040]; XPOT (BioGRID) [PMID 31073040]; XXYLT1 (BioGRID) [PMID 31073040]; YIF1A (BioGRID) [PMID 31073040]; YIPF3 (BioGRID) [PMID 31073040]; YME1L1 (BioGRID) [PMID 31073040]; YWHAH (BioGRID) [PMID 31073040]; YWHAQ (BioGRID) [PMID 31073040]; ZDHHC17 (BioGRID) [PMID 31073040]; ZFPL1 (BioGRID) [PMID 31073040]; ZMYM3 (BioGRID) [PMID 31073040]; ZNF281 (BioGRID) [PMID 31073040]; ZNF598 (BioGRID) [PMID 31073040]; ZNHIT2 (BioGRID) [PMID 31073040]; ZNRF3 (BioGRID) [PMID 31073040]; ZW10 (BioGRID) [PMID 31073040].